# Noonan syndrome 8

Organism: Xenopus tropicalis
Source: Alliance of Genome Resources disease annotations
Evidence codes: IEA electronic annotation

A Noonan syndrome that has material basis in caused by heterozygous mutation in the RIT1 gene on chromosome 1q22.

Associated genes (1):
- rit1 (Ras-like without CAAX 1): implicated via orthology, IEA based on RIT1 (Hsa), Rit1 (Mmu)

Identifier: DOID:0060586
Synonyms: NS8; RIT1-RELATED CONDITION
Parent terms: is a autosomal dominant disease; is a Noonan syndrome
